GO0002026 regulation of the force of heart contraction
Rattus norvegicus, miEAA, miRWalk GO mature

microRNAs (1):
- rno-miR-1-3p
